Organism: Mus musculus
Source: miEAA, GO Annotations indirect mature

microRNAs (13):
mmu-miR-363-3p, mmu-miR-466l-5p, mmu-miR-466e-5p, mmu-miR-466k, mmu-miR-1187, mmu-miR-200b-3p, mmu-miR-1a-3p, mmu-miR-145b, mmu-miR-466a-5p, mmu-miR-466i-5p, mmu-miR-133a-5p, mmu-miR-466p-5p, mmu-miR-466d-5p

microRNA set: determination of heart left/right asymmetry (GO:0061371)
